# structural constituent of ribosome

Organism: Homo sapiens
Source: Gene Ontology annotations
Aspect: molecular function
Evidence codes: HDA high-throughput direct assay; IBA biological aspect of ancestor; IC inferred by curator; IDA direct assay; IEA electronic annotation; IMP mutant phenotype; ISS sequence or structural similarity; NAS non-traceable author statement; TAS traceable author statement

The action of a molecule that contributes to the structural integrity of the ribosome.

Genes annotated directly (126):
- RPL7A (ribosomal protein L7a): enables, NAS PMID:12962325; IDA PMID:23636399; IDA PMID:32669547; TAS PMID:8360149; 1 more
- MRPL48 (mitochondrial ribosomal protein L48): enables, IMP PMID:35884802; IBA
- RPL7 (ribosomal protein L7): enables, NAS PMID:12962325; IMP PMID:18697920; IDA PMID:23636399; IDA PMID:32669547; 2 more
- RPLP0 (ribosomal protein lateral stalk subunit P0): enables, NAS PMID:12962325; IDA PMID:23636399; IDA PMID:3323886; IBA
- RPS26 (ribosomal protein S26): enables, HDA PMID:15883184; IDA PMID:23636399; IEA; IBA
- RPS6 (ribosomal protein S6): enables, HDA PMID:15883184; IMP PMID:18697920; IDA PMID:23636399; IDA PMID:34314702; 3 more
- RPS14 (ribosomal protein S14): enables, HDA PMID:15883184; IDA PMID:23636399; IEA; IBA
- RPL13 (ribosomal protein L13): enables, NAS PMID:12962325; IDA PMID:23636399; IMP PMID:31630789; IDA PMID:32669547; 3 more
- RPL21 (ribosomal protein L21): enables, NAS PMID:12962325; IDA PMID:23636399; IDA PMID:32669547; TAS PMID:7772601; 2 more
- RPS19 (ribosomal protein S19): enables, HDA PMID:15883184; IMP PMID:18697920; IDA PMID:23636399; IEA; 1 more
- MRPS21 (mitochondrial ribosomal protein S21): enables, NAS PMID:11279123; IEA; ISS PMID:11402041
- RPS9 (ribosomal protein S9): enables, HDA PMID:15883184; IDA PMID:23636399; IEA; IBA
- RPL26 (ribosomal protein L26): enables, NAS PMID:12962325; IMP PMID:18697920; IDA PMID:23636399; IDA PMID:32669547; 3 more
- RPL15 (ribosomal protein L15): enables, NAS PMID:12962325; IDA PMID:23636399; IDA PMID:32669547; TAS PMID:9582194; 2 more
- RPS12 (ribosomal protein S12): enables, HDA PMID:15883184; IDA PMID:23636399; IEA; IBA
- RPL10A (ribosomal protein L10a): enables, NAS PMID:12962325; IDA PMID:23636399; IDA PMID:32669547; IEA
- RPL39 (ribosomal protein L39): enables, NAS PMID:12962325; IDA PMID:23636399; IDA PMID:32669547; TAS PMID:8764829; 2 more
- MRPS18B (mitochondrial ribosomal protein S18B): enables, NAS PMID:11279123; IEA; ISS PMID:11402041
- RPL4 (ribosomal protein L4): enables, NAS PMID:12962325; IDA PMID:23636399; IDA PMID:32669547; TAS PMID:8268230; 2 more
- MRPL57 (mitochondrial ribosomal protein L57): enables, IBA; IEA; ISS PMID:11402041
- RPL36 (ribosomal protein L36): enables, NAS PMID:12962325; IDA PMID:23636399; IDA PMID:32669547; IEA; 1 more
- RPS4X (ribosomal protein S4 X-linked): enables, HDA PMID:15883184; IDA PMID:23636399; IMP PMID:8358435; IEA; 1 more
- MRPL43 (mitochondrial ribosomal protein L43): enables, NAS PMID:11543634; IEA; IBA
- RPS15A (ribosomal protein S15a): enables, HDA PMID:15883184; IDA PMID:23636399; NAS PMID:9582194; IEA; 1 more
- MRPS2 (mitochondrial ribosomal protein S2): enables, IEA; IBA; ISS PMID:11402041
- RPL14 (ribosomal protein L14): enables, NAS PMID:12962325; IMP PMID:18697920; IDA PMID:23636399; IDA PMID:32669547; 3 more
- RPS25 (ribosomal protein S25): enables, HDA PMID:15883184; IMP PMID:18697920; IDA PMID:23636399; IBA; 1 more
- MRPL55 (mitochondrial ribosomal protein L55): enables, IEA; ISS; IBA
- RPS4Y1 (ribosomal protein S4 Y-linked 1): enables, TAS PMID:2124517; IMP PMID:8358435; IEA; IBA
- RPS3A (ribosomal protein S3A): enables, HDA PMID:15883184; IDA PMID:23636399; IEA; IBA
- MRPL52 (mitochondrial ribosomal protein L52): enables, IEA; ISS
- RPL9 (ribosomal protein L9): enables, NAS PMID:12962325; IDA PMID:23636399; IDA PMID:32669547; TAS PMID:8597601; 2 more
- RPS2 (ribosomal protein S2): enables, HDA PMID:15883184; IDA PMID:23636399; IEA; IBA
- RPL27A (ribosomal protein L27a): enables, NAS PMID:12962325; IDA PMID:23636399; IDA PMID:32669547; TAS PMID:7772601; 2 more
- MRPL35 (mitochondrial ribosomal protein L35): enables, NAS PMID:11543634; IEA
- RPL11 (ribosomal protein L11): enables, NAS PMID:12962325; IMP PMID:18697920; IDA PMID:23636399; IDA PMID:32669547; 3 more
- RPL19 (ribosomal protein L19): enables, NAS PMID:12962325; TAS PMID:1577483; IDA PMID:23636399; IDA PMID:32669547; 2 more
- FAU (FAU ubiquitin like and ribosomal protein S30 fusion): enables, HDA PMID:15883184; IDA PMID:23636399; IDA PMID:34318747; IEA; 1 more
- RPL6 (ribosomal protein L6): enables, NAS PMID:12962325; IDA PMID:23636399; IDA PMID:32669547; TAS PMID:8479925; 2 more
- MRPS15 (mitochondrial ribosomal protein S15): enables, NAS PMID:11279123; IEA; ISS PMID:11402041
- MRPL10 (mitochondrial ribosomal protein L10): enables, ISS; IBA
- MRPL9 (mitochondrial ribosomal protein L9): enables, NAS PMID:11543634; IEA; IBA
- RPL35A (ribosomal protein L35a): enables, NAS PMID:12962325; IMP PMID:18697920; IDA PMID:23636399; IDA PMID:32669547; 2 more
- RPS20 (ribosomal protein S20): enables, HDA PMID:15883184; IDA PMID:23636399; NAS PMID:8479924; IEA; 1 more
- RPLP1 (ribosomal protein lateral stalk subunit P1): enables, NAS PMID:12962325; IDA PMID:23636399; IDA PMID:3323886; IEA; 1 more
- MRPL45 (mitochondrial ribosomal protein L45): enables, IDA (part of mitochondrial translation; part of mitochondrial large ribosomal subunit) PMID:33602856
- RPL23 (ribosomal protein L23): enables, NAS PMID:12962325; IDA PMID:23636399; IDA PMID:32669547; IEA; 1 more
- RPL36A (ribosomal protein L36a): enables, IC PMID:12962325; NAS PMID:12962325; IDA PMID:23636399; IDA PMID:32669547; 2 more
- GADD45GIP1 (GADD45G interacting protein 1): enables, IDA PMID:22453275
- RPS5 (ribosomal protein S5): enables, HDA PMID:15883184; IDA PMID:23636399; IEA; IBA
- RPS28 (ribosomal protein S28): enables, HDA PMID:15883184; IMP PMID:18697920; IDA PMID:23636399; IEA; 1 more
- RPL34 (ribosomal protein L34): enables, NAS PMID:12962325; IDA PMID:23636399; IDA PMID:32669547; TAS PMID:7490091; 2 more
- RPL37 (ribosomal protein L37): enables, NAS PMID:12962325; IDA PMID:23636399; IDA PMID:32669547; TAS PMID:7545944; 2 more
- RPL35 (ribosomal protein L35): enables, NAS PMID:12962325; IDA PMID:23636399; TAS PMID:2891103; IDA PMID:32669547; 2 more
- MRPL28 (mitochondrial ribosomal protein L28): enables, NAS PMID:11543634; IEA; IBA
- RPS24 (ribosomal protein S24): enables, HDA PMID:15883184; NAS PMID:18412286; IMP PMID:18697920; IDA PMID:23636399; 2 more
- RPS8 (ribosomal protein S8): enables, HDA PMID:15883184; IDA PMID:23636399; IEA; IBA
- RPL8 (ribosomal protein L8): enables, NAS PMID:12962325; IDA PMID:23636399; IDA PMID:32669547; TAS PMID:7506540; 2 more
- MRPS34 (mitochondrial ribosomal protein S34): enables, IMP PMID:28777931; IEA; IBA
- UBA52 (ubiquitin A-52 residue ribosomal protein fusion product 1): enables, NAS PMID:12962325; IDA PMID:23636399; IDA PMID:32669547; IDA (part of cytoplasmic translation; occurs in cytosolic ribosome) PMID:39048817; 2 more
- MRPL41 (mitochondrial ribosomal protein L41): enables, IDA PMID:16024796; IEA; IBA
- MRPS12 (mitochondrial ribosomal protein S12): enables, TAS PMID:9545647; IEA; IBA; ISS PMID:11402041
- RPL3L (ribosomal protein L3 like): enables, NAS PMID:12962325; TAS PMID:8921388; IEA; IBA
- RPL27 (ribosomal protein L27): enables, NAS PMID:12962325; IDA PMID:23636399; IDA PMID:32669547; TAS PMID:8148381; 2 more
- RPL38 (ribosomal protein L38): enables, NAS PMID:12962325; IDA PMID:23636399; IDA PMID:32669547; TAS PMID:9375793; 2 more
- MRPL51 (mitochondrial ribosomal protein L51): enables, IEA; ISS; IBA; ISS PMID:11402041
- RPS29 (ribosomal protein S29): enables, HDA PMID:15883184; IDA PMID:23636399; IEA; IBA
- RPL24 (ribosomal protein L24): enables, NAS PMID:12962325; IDA PMID:23636399; IDA PMID:32669547; IDA PMID:34314702; 3 more
- RPL10 (ribosomal protein L10): enables, NAS PMID:12962325; IDA PMID:23636399; IMP PMID:26290468; IDA PMID:9443083; 2 more
- RPL22 (ribosomal protein L22): enables, NAS PMID:12962325; IDA PMID:23636399; IDA PMID:32669547; TAS PMID:8135813; 2 more
- RPS10 (ribosomal protein S10): enables, HDA PMID:15883184; IDA PMID:23636399; IBA; IEA
- RPL23A (ribosomal protein L23a): enables, NAS PMID:12962325; IDA PMID:23636399; IDA PMID:32669547; NAS PMID:9417910; 2 more
- MRPS22 (mitochondrial ribosomal protein S22): enables, IDA PMID:10938081; IBA
- MRPS17 (mitochondrial ribosomal protein S17): enables, NAS PMID:11279123; HDA PMID:11402041; IEA
- MRPL11 (mitochondrial ribosomal protein L11): enables, NAS PMID:11543634; IEA; IBA
- RPS7 (ribosomal protein S7): enables, HDA PMID:15883184; IMP PMID:18697920; IDA PMID:23636399; IEA; 1 more
- RPL31 (ribosomal protein L31): enables, NAS PMID:12962325; IDA PMID:23636399; TAS PMID:2780320; IDA PMID:32669547; 2 more
- MRPS14 (mitochondrial ribosomal protein S14): enables, TAS PMID:10938081; IEA; IBA
- RPL29 (ribosomal protein L29): enables, NAS PMID:12962325; IDA PMID:23636399; IDA PMID:32669547; TAS PMID:8597591; 2 more
- RPL5 (ribosomal protein L5): enables, NAS PMID:12962325; IMP PMID:18697920; IDA PMID:23636399; IDA PMID:32669547; 3 more
- RPS13 (ribosomal protein S13): enables, HDA PMID:15883184; IDA PMID:23636399; IEA; IBA
- RPL10L (ribosomal protein L10 like): enables, IDA PMID:25901680; IDA PMID:32669547; IEA; IBA
- RPS10P5 (ribosomal protein S10 pseudogene 5): enables, IBA; IEA
- DAP3 (death associated protein 3): enables, IMP PMID:39701103; IBA
- RPS15 (ribosomal protein S15): enables, HDA PMID:15883184; IMP PMID:18697920; IDA PMID:23636399; IEA; 1 more
- MRPS16 (mitochondrial ribosomal protein S16): enables, NAS PMID:11279123; IEA; IBA; ISS PMID:11402041
- RPS3 (ribosomal protein S3): enables, HDA PMID:15883184; NAS PMID:1712897; IDA PMID:23636399; IEA; 1 more
- RPL30 (ribosomal protein L30): enables, NAS PMID:12962325; TAS PMID:1577483; IDA PMID:23636399; IDA PMID:32669547; 2 more
- MRPS28 (mitochondrial ribosomal protein S28): enables, IDA PMID:25838379; IBA
- RPL39L (ribosomal protein L39 like): enables, IEA; ISS; IBA
- RPL3 (ribosomal protein L3): enables, NAS PMID:12962325; IDA PMID:23636399; TAS PMID:2891103; IDA PMID:32669547; 2 more
- MRPS11 (mitochondrial ribosomal protein S11): enables, IEA; IBA; ISS PMID:11402041
- MRPL32 (mitochondrial ribosomal protein L32): enables, NAS PMID:11543634; IEA; IBA
- RPSA (ribosomal protein SA): enables, HDA PMID:15883184; IDA PMID:23636399; IEA; IBA
- MRPL18 (mitochondrial ribosomal protein L18): enables, NAS PMID:11543634; IEA
- RPL17 (ribosomal protein L17): enables, NAS PMID:12962325; IDA PMID:23636399; IDA PMID:32669547; IEA; 1 more
- RPS23 (ribosomal protein S23): enables, HDA PMID:15883184; IDA PMID:23636399; IMP PMID:28257692; IEA; 1 more
- RPS16 (ribosomal protein S16): enables, HDA PMID:15883184; IMP PMID:18697920; IDA PMID:23636399; IEA; 1 more
- RPL32 (ribosomal protein L32): enables, NAS PMID:12962325; IDA PMID:23636399; IDA PMID:32669547; IEA
- MRPS7 (mitochondrial ribosomal protein S7): enables, ISS; IBA
- RPL41 (ribosomal protein L41): enables, NAS PMID:12962325; TAS PMID:1326959; IEA
- RPS21 (ribosomal protein S21): enables, HDA PMID:15883184; IDA PMID:23636399; IEA; IBA
- MRPS18A (mitochondrial ribosomal protein S18A): enables, NAS PMID:11279123; IEA; IBA; ISS PMID:11402041
- MRPL27 (mitochondrial ribosomal protein L27): enables, NAS PMID:11279069; IEA; IBA
- MRPL23 (mitochondrial ribosomal protein L23): enables, TAS PMID:8541832; IEA; IBA
- MRPL42 (mitochondrial ribosomal protein L42): enables, NAS PMID:11279123
- MRPS33 (mitochondrial ribosomal protein S33): enables, NAS PMID:11279123
- RPLP2 (ribosomal protein lateral stalk subunit P2): enables, NAS PMID:12962325; IDA PMID:3323886; IEA
- MRPL12 (mitochondrial ribosomal protein L12): enables, TAS PMID:9169145; IEA; IBA
- MRPS6 (mitochondrial ribosomal protein S6): enables, NAS PMID:11279123; IEA; IBA; ISS PMID:11402041
- MRPL13 (mitochondrial ribosomal protein L13): enables, NAS PMID:11279069; IEA; IBA
- RPS27A (ribosomal protein S27a): enables, HDA PMID:15883184; IDA PMID:23636399; IDA PMID:32129764; IEA; 1 more
- RPL12 (ribosomal protein L12): enables, NAS PMID:12962325; IDA PMID:23636399; IEA; IBA
- MRPS18C (mitochondrial ribosomal protein S18C): enables, NAS PMID:11279123; IEA; IBA
- RPL18 (ribosomal protein L18): enables, NAS PMID:12962325; IDA PMID:23636399; IDA PMID:32669547; TAS PMID:8218404; 2 more
- MRPL34 (mitochondrial ribosomal protein L34): enables, NAS PMID:11543634; IEA
- RPL37A (ribosomal protein L37a): enables, NAS PMID:12962325; IDA PMID:23636399; IDA PMID:32669547; IEA
- RPL13A (ribosomal protein L13a): enables, TAS PMID:10580157; NAS PMID:12962325; IDA PMID:23636399; IDA PMID:32669547; 2 more
- RPS11 (ribosomal protein S11): enables, HDA PMID:15883184; IDA PMID:23636399; IEA; IBA
- RPS18 (ribosomal protein S18): enables, HDA PMID:15883184; IDA PMID:23636399; IEA; IBA
- RPL28 (ribosomal protein L28): enables, NAS PMID:12962325; IDA PMID:23636399; IDA PMID:32669547; TAS PMID:7772601; 1 more
- RPL18A (ribosomal protein L18a): enables, NAS PMID:12962325; IDA PMID:23636399; IDA PMID:32669547; TAS PMID:9582194; 2 more
- MRPL37 (mitochondrial ribosomal protein L37): enables, NAS PMID:11543634; IEA
- RPS17 (ribosomal protein S17): enables, HDA PMID:15883184; NAS PMID:17647292; NAS PMID:18412286; IMP PMID:18697920; 3 more
- MRPS24 (mitochondrial ribosomal protein S24): enables, ISS
- RPS27 (ribosomal protein S27): enables, IDA PMID:23636399; IEA; IBA

Genes annotated directly: enables, IEA; IBA (28):
- MRPL1 (mitochondrial ribosomal protein L1)
- MRPL15 (mitochondrial ribosomal protein L15)
- MRPL16 (mitochondrial ribosomal protein L16)
- MRPL17 (mitochondrial ribosomal protein L17)
- MRPL19 (mitochondrial ribosomal protein L19)
- MRPL2 (mitochondrial ribosomal protein L2)
- MRPL20 (mitochondrial ribosomal protein L20)
- MRPL21 (mitochondrial ribosomal protein L21)
- MRPL22 (mitochondrial ribosomal protein L22)
- MRPL24 (mitochondrial ribosomal protein L24)
- MRPL3 (mitochondrial ribosomal protein L3)
- MRPL30 (mitochondrial ribosomal protein L30)
- MRPL4 (mitochondrial ribosomal protein L4)
- MRPL46 (mitochondrial ribosomal protein L46)
- MRPL47 (mitochondrial ribosomal protein L47)
- MRPL49 (mitochondrial ribosomal protein L49)
- MRPS25 (mitochondrial ribosomal protein S25)
- MRPS35 (mitochondrial ribosomal protein S35)
- MRPS5 (mitochondrial ribosomal protein S5)
- MRPS9 (mitochondrial ribosomal protein S9)
- RPL22L1 (ribosomal protein L22 like 1)
- RPL26L1 (ribosomal protein L26 like 1)
- RPL36AL (ribosomal protein L36a like)
- RPL39P5 (ribosomal protein L39 pseudogene 5)
- RPS26P11 (ribosomal protein S26 pseudogene 11)
- RPS27L (ribosomal protein S27 like)
- RPS4Y2 (ribosomal protein S4 Y-linked 2)
- RPSA2 (ribosomal protein SA 2)

Genes annotated directly: enables, IEA (33):
LOC105377841, MRPS30, Homo sapiens (human) HSALNT0187711, RNA28SN2, MRPL33, MRPS31, RSL24D1, A0AAG2SUK6, LOC105376426, MRPL14, DGUOK-AS1, RPL37AP8, RPL13AP3, LOC102723573, LOC124906084, TMEM161B-DT, RNA5S9, Homo sapiens (human) HSALNT0187710, Homo sapiens (human) 5S ribosomal RNA (ENSG00000278457.1), LINC00273, Homo sapiens (human) HSALNT0197665, Homo sapiens (human) 5S ribosomal RNA (ENSG00000276861.1), A0ABB0MV19, MRPS23, LOC124906869,
LZTS1-AS1, LOC102723409, RNA5S1, Homo sapiens (human) HSALNT0197666, LINC01766, LINC00537, ST7-AS1, MRPL36

Genes annotated directly: enables, IBA (8):
ISG15 MRPL40 MRPL54 RPL7L1 RPLP0P6 SRBD1 UBB UBC

Complexes and other annotated entities (266):
- 12S ribosomal RNA: enables, IEA
- 16S mitochondrial rRNA from Homo sapiens (PDB 6ZSC, chain XA): enables, IEA
- 16S mitochondrial rRNA from Homo sapiens (PDB 6ZSD, chain XA): enables, IEA
- 16S mitochondrial rRNA from Homo sapiens (PDB 6ZSG, chain XA): enables, IEA
- 16S mitochondrial rRNA from Homo sapiens (PDB 7OG4, chain XA): enables, IEA
- 16S mitochondrial rRNA from Homo sapiens (PDB 7QI4, chain A): enables, IEA
- 16S mitochondrial rRNA, DNA (30-MER),16S mitochondrial rRNA from Homo sapiens (PDB 7ODS, chain A): enables, IEA
- 16S mitochondrial rRNA, DNA (31-MER),16S mitochondrial rRNA from Homo sapiens (PDB 7ODR, chain A): enables, IEA
- 16S ribosomal RNA: enables, IEA
- 16S ribosomal RNA from Homo sapiens (PDB 6I9R, chain A): enables, IEA
- 16S ribosomal RNA from Homo sapiens (PDB 6NU2, chain A): enables, IEA
- 16S ribosomal RNA from Homo sapiens (PDB 6ZS9, chain XA): enables, IEA
- 16S ribosomal RNA from Homo sapiens (PDB 7OIC, chain A): enables, IEA
- 16S ribosomal RNA from Homo sapiens (PDB 7PD3, chain A): enables, IEA
- 16S ribosomal RNA from Homo sapiens (PDB 7QH7, chain A): enables, IEA
- 16S rRNA: enables, IEA
- 18S ribosomal RNA: enables, IEA
- 18S Ribosomal RNA from Homo sapiens (PDB 6FEC, chain A): enables, IEA
- 18S Ribosomal RNA from Homo sapiens (PDB 6OLG, chain B1): enables, IEA
- 18S Ribosomal RNA from Homo sapiens (PDB 6OM0, chain S2): enables, IEA
- 18S Ribosomal RNA from Homo sapiens (PDB 6ZVJ, chain 2): enables, IEA
- 18S Ribosomal RNA from Homo sapiens (PDB 7TQL, chain 2): enables, IEA
- 18S Ribosomal RNA from Homo sapiens (PDB 8JDK, chain w): enables, IEA
- 18S rRNA (1740-MER) from Homo sapiens (PDB 6QZP, chain S2): enables, IEA
- 28S ribosomal RNA: enables, IEA
- 28S ribosomal RNA from Homo sapiens (PDB 8FKY, chain L3): enables, IEA
- 5S ribosomal RNA: enables, IEA
- 5S ribosomal RNA (ENSG00000273928.1): enables, IEA
- 5S ribosomal RNA (ENSG00000275999.1): enables, IEA
- 5S ribosomal RNA (ENSG00000277584.1): enables, IEA
- 5S ribosomal RNA (ENSG00000278779.1): enables, IEA
- 5S ribosomal RNA (multiple genes): enables, IEA
- 5S ribosomal RNA from Homo sapiens (PDB 8IPX, chain 3): enables, IEA
- 5S ribosomal RNA from Homo sapiens (PDB 9GMO, chain B): enables, IEA
- 5S rRNA: enables, IEA
- ATOH7: enables, IEA
- Eukaryotic large subunit ribosomal RNA: enables, IEA
- HSALNT0010055: enables, IEA
- HSALNT0010061: enables, IEA
- HSALNT0014693: enables, IEA
- HSALNT0016930: enables, IEA
- HSALNT0018068: enables, IEA
- HSALNT0023397: enables, IEA
- HSALNT0034086: enables, IEA
- HSALNT0034598: enables, IEA
- HSALNT0040030: enables, IEA
- HSALNT0042339: enables, IEA
- HSALNT0056170: enables, IEA
- HSALNT0060780: enables, IEA
- HSALNT0060879: enables, IEA
- HSALNT0065378: enables, IEA
- HSALNT0076578: enables, IEA
- HSALNT0088051: enables, IEA
- HSALNT0088052: enables, IEA
- HSALNT0094922: enables, IEA
- HSALNT0095855: enables, IEA
- HSALNT0102065: enables, IEA
- HSALNT0106369: enables, IEA
- HSALNT0106377: enables, IEA
- HSALNT0107918: enables, IEA
- HSALNT0107919: enables, IEA
- HSALNT0113750: enables, IEA
- HSALNT0127790: enables, IEA
- HSALNT0133807: enables, IEA
- HSALNT0134434: enables, IEA
- HSALNT0134673: enables, IEA
- HSALNT0149590: enables, IEA
- HSALNT0158687: enables, IEA
- HSALNT0160483: enables, IEA
- HSALNT0173371: enables, IEA
- HSALNT0175349: enables, IEA
- HSALNT0180852: enables, IEA
- HSALNT0186375: enables, IEA
- HSALNT0186376: enables, IEA
- HSALNT0187715: enables, IEA
- HSALNT0191561: enables, IEA
- HSALNT0191562: enables, IEA
- HSALNT0191568: enables, IEA
- HSALNT0191569: enables, IEA
- HSALNT0191570: enables, IEA
- HSALNT0191571: enables, IEA
- HSALNT0191572: enables, IEA
- HSALNT0191581: enables, IEA
- HSALNT0191582: enables, IEA
- HSALNT0191583: enables, IEA
- HSALNT0191584: enables, IEA
- HSALNT0191586: enables, IEA
- HSALNT0191588: enables, IEA
- HSALNT0191598: enables, IEA
- HSALNT0194244: enables, IEA
- HSALNT0197059: enables, IEA
- HSALNT0197060: enables, IEA
- HSALNT0197663: enables, IEA
- HSALNT0197664: enables, IEA
- HSALNT0197683: enables, IEA
- HSALNT0206405: enables, IEA
- HSALNT0207792: enables, IEA
- HSALNT0222382: enables, IEA
- HSALNT0230846: enables, IEA
- HSALNT0230850: enables, IEA
- HSALNT0233898: enables, IEA
- HSALNT0239735: enables, IEA
- HSALNT0239736: enables, IEA
- HSALNT0239737: enables, IEA
- HSALNT0245132: enables, IEA
- HSALNT0249675: enables, IEA
- HSALNT0251039: enables, IEA
- HSALNT0258930: enables, IEA
- HSALNT0263781: enables, IEA
- HSALNT0263782: enables, IEA
- HSALNT0265653: enables, IEA
- HSALNT0270742: enables, IEA
- HSALNT0270743: enables, IEA
- HSALNT0272762: enables, IEA
- HSALNT0281318: enables, IEA
- HSALNT0281319: enables, IEA
- HSALNT0283400: enables, IEA
- HSALNT0283401: enables, IEA
- HSALNT0286683: enables, IEA
- HSALNT0286684: enables, IEA
- HSALNT0286685: enables, IEA
- HSALNT0286686: enables, IEA
- HSALNT0288471: enables, IEA
- HSALNT0293601: enables, IEA
- HSALNT0303797: enables, IEA
- HSALNT0308379: enables, IEA
- HSALNT0320352: enables, IEA
- HSALNT0345808: enables, IEA
- HSALNT0345809: enables, IEA
- HSALNT0345811: enables, IEA
- HSALNT0347618: enables, IEA
- HSALNT0347621: enables, IEA
- HSALNT0349067: enables, IEA
- HSALNT0354386: enables, IEA
- HSALNT0354387: enables, IEA
- HSALNT0354388: enables, IEA
- HSALNT0354389: enables, IEA
- HSALNT0354390: enables, IEA
- HSALNT0367095: enables, IEA
- HSALNT0371522: enables, IEA
- HSALNT0371525: enables, IEA
- HSALNT0371860: enables, IEA
- HSALNT0371861: enables, IEA
- HSALNT0371862: enables, IEA
- HSALNT0371864: enables, IEA
- HSALNT0371867: enables, IEA
- HSALNT0377637: enables, IEA
- HSALNT0388931: enables, IEA
- HSALNT0389452: enables, IEA
- HSALNT0393692: enables, IEA
- HSALNT0397636: enables, IEA
- HSALNT0398010: enables, IEA
- HSALNT0398011: enables, IEA
- HSALNT0398974: enables, IEA
- HSALNT0402705: enables, IEA
- HSALNT0402708: enables, IEA
- HSALNT0402714: enables, IEA
- HSALNT0402722: enables, IEA
- HSALNT0402730: enables, IEA
- HSALNT0402737: enables, IEA
- HSALNT0402738: enables, IEA
- HSALNT0402739: enables, IEA
- HSALNT0402761: enables, IEA
- HSALNT0409308: enables, IEA
- HSALNT0409309: enables, IEA
- HSALNT0409311: enables, IEA
- HSALNT0409312: enables, IEA
- HSALNT0409314: enables, IEA
- HSALNT0409315: enables, IEA
- HSALNT0409316: enables, IEA
- HSALNT0409397: enables, IEA
- large subunit ribosomal RNA: enables, IEA
- LHRI_LNC1601.1: enables, IEA
- LHRI_LNC1602.10: enables, IEA
- LHRI_LNC1602.12: enables, IEA
- LHRI_LNC1602.13: enables, IEA
- LHRI_LNC1602.21: enables, IEA
- LHRI_LNC1602.28: enables, IEA
- LHRI_LNC1602.6: enables, IEA
- LHRI_LNC1603.11: enables, IEA
- LHRI_LNC1603.2: enables, IEA
- LHRI_LNC1603.20: enables, IEA
- LHRI_LNC1603.25: enables, IEA
- LHRI_LNC1603.33: enables, IEA
- LHRI_LNC1603.6: enables, IEA
- LHRI_LNC1604.1: enables, IEA
- LHRI_LNC1605.1: enables, IEA
- LHRI_LNC1605.12: enables, IEA
- LHRI_LNC1605.13: enables, IEA
- LHRI_LNC1605.14: enables, IEA
- LHRI_LNC1605.15: enables, IEA
- LHRI_LNC1605.17: enables, IEA
- LHRI_LNC1605.18: enables, IEA
- LHRI_LNC1605.8: enables, IEA
- LHRI_LNC1606.1: enables, IEA
- LHRI_LNC27.1: enables, IEA
- LHRI_LNC27.2: enables, IEA
- LHRI_LNC27.3: enables, IEA
- LHRI_LNC27.4: enables, IEA
- LHRI_LNC27.6: enables, IEA
- LHRI_LNC29.10: enables, IEA
- LHRI_LNC29.11: enables, IEA
- LHRI_LNC29.13: enables, IEA
- LHRI_LNC29.14: enables, IEA
- LHRI_LNC29.5: enables, IEA
- LHRI_LNC29.7: enables, IEA
- LHRI_LNC29.8: enables, IEA
- LHRI_LNC678.2: enables, IEA
- LHRI_LNC681.1: enables, IEA
- LHRI_LNC681.4: enables, IEA
- LHRI_LNC686.1: enables, IEA
- LHRI_LNC686.15: enables, IEA
- LHRI_LNC686.16: enables, IEA
- LHRI_LNC686.19: enables, IEA
- LHRI_LNC686.22: enables, IEA
- LHRI_LNC686.26: enables, IEA
- LHRI_LNC686.30: enables, IEA
- LHRI_LNC686.35: enables, IEA
- lncAB367.1: enables, IEA
- lncAB370.3: enables, IEA
- lncAB519.1: enables, IEA
- LNC_000006: enables, IEA
- LNC_000012: enables, IEA
- mitochondrially encoded 16S rRNA (MT-RNR2): enables, IEA
- non-coding RNA: enables, IEA
- non-protein coding lnc-ATP6V1D-3:1: enables, IEA
- non-protein coding lnc-CEACAM21-5:6: enables, IEA
- non-protein coding lnc-CRKL-2:1: enables, IEA
- non-protein coding lnc-GPR39-10:2: enables, IEA
- non-protein coding lnc-GPR39-10:3: enables, IEA
- non-protein coding lnc-GPR39-7:1: enables, IEA
- non-protein coding lnc-GSTT2B-4:1: enables, IEA
- non-protein coding lnc-KCNE1B-3:1: enables, IEA
- non-protein coding lnc-KCNE1B-3:2: enables, IEA
- non-protein coding lnc-KCNE1B-3:5: enables, IEA
- non-protein coding lnc-KCNE1B-3:6: enables, IEA
- non-protein coding lnc-KCNE1B-3:9: enables, IEA
- non-protein coding lnc-RBM3-2:1: enables, IEA
- non-protein coding lnc-REG3G-6:1: enables, IEA
- non-protein coding lnc-SRPK2-1:18: enables, IEA
- non-protein coding lnc-SRPK2-1:8: enables, IEA
- non-protein coding lnc-SRPK2-1:9: enables, IEA
- non-protein coding lnc-TP53TG3F-20:1: enables, IEA
- non-protein coding lnc-TSPY10-14:1: enables, IEA
- non-protein coding lnc-ZNF814-1:1: enables, IEA
- novel transcript: enables, IEA
- novel transcript, antisense to ATP4A: enables, IEA
- novel transcript, sense intronic to ZNF814: enables, IEA
- novel transcript, similar to YY1 associated myogenesis RNA 1 YAM1: enables, IEA
- partial 12S ribosomal RNA: enables, IEA
- partial 16S ribosomal RNA: enables, IEA
- partial 28S ribosomal RNA: enables, IEA
- partial 5SN1 small nucleolar RNA: enables, IEA
- partial large subunit ribosomal RNA: enables, IEA
- partial ribosomal RNA: enables, IEA
- partial small subunit ribosomal RNA: enables, IEA
- PREDICTED lncRNA (TCONS_00152197): enables, IEA
- PREDICTED lncRNA (TCONS_00173942): enables, IEA
- ribosomal RNA: enables, IEA
- RN5S: enables, IEA
- RNA, 45S pre-ribosomal N3 (RNA45SN3): enables, IEA
- RNA, 45S pre-ribosomal N5 (RNA45SN5): enables, IEA
- RNA, 5S ribosomal 17 (ENSG00000285158.1): enables, IEA
- rRNA-5S_rRNA-related: enables, IEA
- SNORD15A: enables, IEA
- TMEM161B divergent transcript: enables, IEA

Identifier: GO:0003735
Parent terms: is a structural molecule activity
